negative regulation of myeloid cell apoptotic process (GO:0033033)
Homo sapiens, miEAA, GO Annotations indirect mature

microRNAs (42):
- hsa-miR-302c-3p
- hsa-miR-519d-3p
- hsa-miR-302e
- hsa-miR-5001-3p
- hsa-miR-150-5p
- hsa-miR-520d-3p
- hsa-miR-455-3p
- hsa-miR-17-5p
- hsa-miR-520g-3p
- hsa-miR-520h
- hsa-miR-6738-3p
- hsa-miR-520b-3p
- hsa-miR-3934-5p
- hsa-miR-6829-3p
- hsa-miR-520a-3p
- hsa-miR-4727-5p
- hsa-miR-106a-5p
- hsa-miR-20a-5p
- hsa-miR-520e-3p
- hsa-miR-6778-3p
- hsa-miR-764
- hsa-miR-526b-3p
- hsa-miR-6790-3p
- hsa-miR-302a-3p
- hsa-miR-378a-5p
- hsa-miR-372-3p
- hsa-miR-6791-3p
- hsa-miR-302b-3p
- hsa-miR-186-3p
- hsa-miR-335-5p
- hsa-miR-520c-3p
- hsa-miR-106b-5p
- hsa-miR-103a-2-5p
- hsa-miR-640
- hsa-miR-512-3p
- hsa-miR-20b-5p
- hsa-miR-302d-3p
- hsa-miR-373-3p
- hsa-miR-93-5p
- hsa-miR-125a-3p
- hsa-miR-6836-3p
- hsa-miR-6821-3p
